establishment of anatomical structure orientation (GO:0048560)
Homo sapiens, miEAA, GO Annotations indirect mature

microRNAs (23):
- hsa-miR-124-3p
- hsa-miR-125a-3p
- hsa-miR-126-5p
- hsa-miR-138-2-3p
- hsa-miR-142-5p
- hsa-miR-155-5p
- hsa-miR-197-3p
- hsa-miR-340-5p
- hsa-miR-369-3p
- hsa-miR-373-3p
- hsa-miR-374a-5p
- hsa-miR-374b-5p
- hsa-miR-4524a-3p
- hsa-miR-4742-3p
- hsa-miR-4795-3p
- hsa-miR-486-5p
- hsa-miR-548at-5p
- hsa-miR-5590-3p
- hsa-miR-561-3p
- hsa-miR-5692b
- hsa-miR-5692c
- hsa-miR-605-5p
- hsa-miR-656-3p
